# succinyl-CoA metabolic process

Organism: Canis lupus familiaris
Source: Gene Ontology annotations
Aspect: biological process
Evidence codes: IBA biological aspect of ancestor; IEA electronic annotation

The chemical reactions and pathways involving succinyl-CoA, a compound composed of the monovalent acyl group 3-carboxypropanoyl, derived from succinic acid by loss of one OH group, linked to coenzyme A.

Genes annotated directly (3):
- SUCLG2 (succinate-CoA ligase GDP-forming subunit beta): involved in, IEA; IBA
- OGDH (oxoglutarate dehydrogenase): involved in, IEA
- SUCLA2 (succinate-CoA ligase ADP-forming subunit beta): involved in, IBA; IEA

Further genes annotated to more specific terms (7):
- NUDT7 (nudix hydrolase 7)
- PCCA (propionyl-CoA carboxylase subunit alpha)
- DLST (dihydrolipoamide S-succinyltransferase)
- MMUT (methylmalonyl-CoA mutase)
- NUDT8 (nudix hydrolase 8)
- DLD (dihydrolipoamide dehydrogenase)
- NUDT19 (nudix hydrolase 19)

Identifier: GO:0006104
Synonyms: succinyl-CoA metabolism
Parent terms: is a acyl-CoA metabolic process
Child terms with annotated genes: succinyl-CoA catabolic process (3); succinyl-CoA biosynthetic process (5)
